omphalocele
Mus musculus (genes given as human orthologs), Harmonizome dataset MPO Gene-Phenotype Associations

A physical disorder characterized by a defect in the development of the abdominal wall muscles, resulting in the intestines, liver and other organs to remain outside of the abdomen in a sac. (Human Disease Ontology, DOID_0060327)

Link: http://www.informatics.jax.org/searches/Phat.cgi?id=MP:0003052
Set type: phenotype
Association: gene-phenotype associations from phenotyping studies of knockout mice
Measurement: association by various assays depending on phenotype

Genes (43):
AIP ALX4 ARHGAP35 ATXN1L BMP4 CALD1 CALR CDKN1C CHUK EFNB1 FENDRR FLNA GDF11 GLI3 IFT25 IFT27 IGF2 LPAR4 LRP1 LRP2 LUZP1 MAB21L2 MAP3K4 MARCKS MEGF8
MKS1 NDST1 NUAK1 PCSK5 PITX2 PSEN1 PTCH1 PTK7 ROCK1 RPL38 RUNX1T1 RYR1 SEC24B SLC12A5 SLC32A1 SOX11 TRIP11 VANGL2
